Organism: Drosophila melanogaster
Source: Gene Ontology annotations
Aspect: cellular component
Evidence codes: IEA electronic annotation

Genes annotated directly: located in, IEA (7):
deltaCOP, betaCOP, zetaCOP, beta'COP, epsilonCOP, alphaCOP, gammaCOP

Further genes annotated to more specific terms (2):
Arf1, CG5946

GO term: COPI-coated vesicle membrane
The lipid bilayer surrounding a COPI-coated vesicle.
Identifier: GO:0030663
Synonyms: COPI coated vesicle membrane
Parent terms: is a Golgi-associated vesicle membrane; is a coated vesicle membrane; part of COPI-coated vesicle
Child terms with annotated genes: COPI vesicle coat (9)
